5'-tyrosyl-DNA phosphodiesterase activity
Caenorhabditis elegans, Gene Ontology annotations

Catalysis of the hydrolysis of 5'-phosphotyrosyl groups formed as covalent intermediates (in DNA backbone breakage) between DNA topoisomerase II and DNA.

Identifier: GO:0070260
Parent terms: is a tyrosyl-DNA phosphodiesterase activity
Aspect: molecular function
Evidence codes: IBA biological aspect of ancestor

Genes annotated directly (1):
- tdpt-1 (5'-tyrosyl-DNA phosphodiesterase): enables, IBA
